Cell type: Muscle cells, Heart
Species: Mus musculus
Database: singleCellBase
Subtypes: Smooth muscle_pericyte-like cells; Smooth muscle cells; Vascular smooth muscle cells; VSMC-lineage cells; AA region; DT region; Soomth muscle cells
Papers: PRMT1-p53 Pathway Controls Epicardial EMT and Invasion | Single-Cell Transcriptional Profiling Reveals Cellular Diversity and Intercommunication in the Mouse Heart | Single-Cell Transcriptome Analyses Reveal Endothelial cells Heterogeneity in Tumors and Changes following Antiangiogenic Treatment | In situ transcriptome characteristics are lost following culture adaptation of adult cardiac stem cells | Identification of a multipotent Twist2-expressing cell population in the adult heart
Tissue: Heart

Markers, PMID 32521264 (4):
Tagln, Tagln2, Cnn1, Acta2

Markers, PMID 29346760 (2):
- Acta2 (actin alpha 2, smooth muscle, aorta)
- Tagln (transgelin)

Markers, PMID 29449267 (1):
Myl9

Markers, PMID 30104715 (1):
Acta2

Markers, PMID 30127033 (1):
NA

Markers, PMID 30143541 (1):
- Tagln (transgelin)

Markers, PMID 30283141 (1):
- Myh11 (myosin, heavy polypeptide 11, smooth muscle)

Markers, PMID 30385745 (3):
Tagln, Acta2, Myh11

Markers, PMID 30385745 (4):
- Myh11 (myosin, heavy polypeptide 11, smooth muscle)
- Tagln (transgelin)
- Ly6a (lymphocyte antigen 6 family member A)
- Acta2 (actin alpha 2, smooth muscle, aorta)

Markers, PMID 30385745 (5):
- Acta2 (actin alpha 2, smooth muscle, aorta)
- Hand2 (heart and neural crest derivatives expressed 2)
- Myh11 (myosin, heavy polypeptide 11, smooth muscle)
- Pde1c (phosphodiesterase 1C)
- Tagln (transgelin)

Markers, PMID 30385745 (4):
Acta2, Hoxa7, Myh11, Tagln

Markers, PMID 30943771 (5):
- Acta2 (actin alpha 2, smooth muscle, aorta)
- Flna (filamin, alpha)
- Myh11 (myosin, heavy polypeptide 11, smooth muscle)
- Tagln (transgelin)
- Tpm2 (tropomyosin 2, beta)

Markers, PMID 31146585 (5):
- Myl9 (myosin, light polypeptide 9, regulatory)
- Tpm2 (tropomyosin 2, beta)
- Myh11 (myosin, heavy polypeptide 11, smooth muscle)
- Acta2 (actin alpha 2, smooth muscle, aorta)
- Tagln (transgelin)

Markers, PMID 31231540 (1):
Rerg

Markers, PMID 31365875 (6):
Acta2, Cxcl12, Myl9, Tagln, Cnn1, Rgs5

Markers, PMID 31988506 (3):
Acta2, Spp1, Mgp

Markers, PMID 32013057 (36):
- Ano4 (anoctamin 4)
- Tbx5 (T-box 5)
- Cap2 (cyclase associated actin cytoskeleton regulatory protein 2)
- Ryr2 (ryanodine receptor 2, cardiac)
- Pdzrn3 (PDZ domain containing RING finger 3)
- Fgf12 (fibroblast growth factor 12)
- Pde4b (phosphodiesterase 4B, cAMP specific)
- Dpf3 (double PHD fingers 3)
- Pam (peptidylglycine alpha-amidating monooxygenase)
- Dkk3 (dickkopf WNT signaling pathway inhibitor 3)
- Anapc15 (anaphase promoting complex C subunit 15)
- Fgf14 (fibroblast growth factor 14)
- Acss1 (acyl-CoA synthetase short-chain family member 1)
- Myom1 (myomesin 1)
- Pip5k1b (phosphatidylinositol-4-phosphate 5-kinase, type 1 beta)
- Shroom3 (shroom family member 3)
- Myocd (myocardin)
- Pcdh7 (protocadherin 7)
- Rxfp1 (relaxin/insulin-like family peptide receptor 1)
- Rp1 (retinitis pigmentosa 1 (human))
- Pdzrn4 (PDZ domain containing RING finger 4)
- Corin (corin, serine peptidase)
- Ldb3 (LIM domain binding 3)
- Mlip (muscular LMNA-interacting protein)
- Tnnt2 (troponin T2, cardiac)
- Tmem163 (transmembrane protein 163)
- Ppargc1a (peroxisome proliferative activated receptor, gamma, coactivator 1 alpha)
- Zfp385b (zinc finger protein 385B)
- Angpt1 (angiopoietin 1)
- Rgs6 (regulator of G-protein signaling 6)
- Esrrg (estrogen-related receptor gamma)
- Kcnj3 (potassium inwardly-rectifying channel, subfamily J, member 3)
- Alpk2 (alpha-kinase 2)
- Tbc1d4 (TBC1 domain family, member 4)
- Mtus2 (microtubule associated tumor suppressor candidate 2)
- Enah (ENAH actin regulator)

Markers, PMID 32130914 (3):
- Kcnj8 (potassium inwardly-rectifying channel, subfamily J, member 8)
- Rgs5 (regulator of G-protein signaling 5)
- Vtn (vitronectin)

Markers, PMID 32384695 (3):
- Acta2 (actin alpha 2, smooth muscle, aorta)
- Tagln (transgelin)
- Myh11 (myosin, heavy polypeptide 11, smooth muscle)

Markers, PMID 32621799 (6):
Gm13889, Tagln, Myh11, Myl9, Mustn1, Rgs5

Markers, PMID 32674599 (2):
- Acta2 (actin alpha 2, smooth muscle, aorta)
- Myh11 (myosin, heavy polypeptide 11, smooth muscle)

Markers, PMID 32698686 (5):
- Acta2 (actin alpha 2, smooth muscle, aorta)
- Myh11 (myosin, heavy polypeptide 11, smooth muscle)
- Myl9 (myosin, light polypeptide 9, regulatory)
- Tagln (transgelin)
- Tpm2 (tropomyosin 2, beta)

Markers, PMID 32962412 (3):
- Myh11 (myosin, heavy polypeptide 11, smooth muscle)
- Cnn1 (calponin 1)
- Acta2 (actin alpha 2, smooth muscle, aorta)
